Organism: Candida dubliniensis CD36
Source: Gene Ontology annotations
Aspect: molecular function
Evidence codes: IEA electronic annotation

Genes annotated directly (1):
- CD36_35075 (uncharacterized protein): enables, IEA

GO term: methylated-DNA-[protein]-cysteine S-methyltransferase activity
Catalysis of the reaction: DNA (containing 6-O-methylguanine) + (protein)-L-cysteine = DNA (without 6-O-methylguanine) + protein S-methyl-L-cysteine.
Identifier: GO:0003908
Synonyms: DNA-6-O-methylguanine:[protein]-L-cysteine S-methyltransferase activity; MGMT
Parent terms: is a S-methyltransferase activity; is a protein methyltransferase activity
